Organism: Homo sapiens
Source: miEAA, miRTarBase mature

microRNAs (1):
- hsa-miR-505-5p

microRNA set: NDUFB8
